# Mesenchymal Cell Pancreas Human

Organism: Homo sapiens
Source: Enrichr library CellMarker 2024
Set type: marker genes of a cell type
Resource: http://bio-bigdata.hrbmu.edu.cn/CellMarker/

Genes (9):
ZEB2, SNAI1, THY1, DCN, ZEB1, FN1, SNAI2, VIM, MMP7
